CDC42SE2 (Homo sapiens): relations recorded in curated interaction databases

CDC42SE2 interacts with AURKB (BioGRID) [PMID 31586073]; CDC42 (IntAct/BioGRID) [PMID 10816584, 26496610, 28514442, 31871319, 31980649, 33961781]; ELAVL1 (BioGRID) [PMID 19322201]; HSD11B1 (BioGRID) [PMID 26186194]; LIPH (BioGRID) [PMID 26186194]; MAD2L2 (IntAct/BioGRID) [PMID 29656893]; MYO19 (IntAct/BioGRID) [PMID 26496610]; RAC1 (BioGRID/HPRD) [PMID 10816584, 31871319]; RHOF (BioGRID) [PMID 31871319]; RHOJ (BioGRID) [PMID 31871319]; SSC5D (BioGRID) [PMID 33961781]; TMPRSS5 (BioGRID) [PMID 26186194, 33961781]; TRIM25 (BioGRID) [PMID 29117863]; TSC22D3 (IntAct/BioGRID) [PMID 28514442, 33961781]; TUBB (BioGRID) [PMID 33961781]; TUBB2B (BioGRID) [PMID 26186194]; TUBB4B (BioGRID) [PMID 33961781]; VSIG4 (BioGRID) [PMID 26186194]; ZRANB1 (BioGRID) [PMID 35944360].